# heme transport

Organism: Arabidopsis thaliana
Source: Gene Ontology annotations
Aspect: biological process
Evidence codes: IEA electronic annotation

The directed movement of heme, any compound of iron complexed in a porphyrin (tetrapyrrole) ring, into, out of or within a cell, or between cells, by means of some agent such as a transporter or pore.

Genes annotated directly: involved in, IEA (7):
- ABCI4 (Cytochrome C assembly protein)
- ABCI5 (Cytochrome C assembly protein)
- AT2G07768 (Cytochrome C assembly protein)
- AT2G07783 (miscRNA)
- ccb206
- ccmFN1 (cytochrome c biogenesis FN1)
- CCMFN2

Further genes annotated to more specific terms (1):
ABCI1

Identifier: GO:0015886
Synonyms: haem transport
Parent terms: is a nitrogen compound transport; is a iron coordination entity transport
Child terms with annotated genes: heme transmembrane transport (1)
